Organism: Danio rerio
Source: FishEnrichr library GO Molecular Function 2018
Set type: genes annotated to a Gene Ontology molecular function

Genes (20):
dffb dis3 dis3l dnase1 dnase1l1 dnase1l1l dnase1l4 endog exog LOC103910196 mre11a rag1 rnasel1 rnasel2 rnasel3 rnasel4 smg5 smg6 smg7 snd1

Gene list: nuclease activity (GO:0004518)
